Gene set: DCUN1D1
Species: Homo sapiens
Database: Harmonizome dataset Pathway Commons Protein-Protein Interactions
Description: DCN1, defective in cullin neddylation 1, domain containing 1.  (NCBI Entrez Gene Database, 54165)
Link: http://www.ncbi.nlm.nih.gov/gene/54165
Set type: interacting protein
Association: protein-protein associations from low-throughput or high-throughput protein-protein interaction data
Measurement: association by data aggregation

Genes (210):
HNRNPK, KCTD3, TNRC6B, KBTBD6, HSP90AB1, HNRNPA2B1, C1QBP, EEF1A2, CALM1, KLHL9, HMGCR, HNRNPUL1, PRPSAP2, DHX9, SNRNP200, DDX4, KRT5, BTBD9, COPS7B, NRF1, S100A7, KLHL23, RPL15, LATS1, KLHDC2,
RNMT, C16orf89, BLOC1S5, NFKB1, PRDX3, SCRIB, DDX56, UGGT1, ACTBL2, HNRNPAB, HNRNPH3, HIF1A, MTHFD1, DDX5, ZNF699, PABPC1, NEDD8, CUL5, CSTB, SNRPE, SNRPB, MCM3, DDB1, RNF11, CUL4B,
YBX3, EML1, COPS5, KLHL26, HNRNPH2, YWHAB, RAB40C, KLHL13, UBC, TRIM39, HNRNPA1, DCUN1D3, COPS4, RPS8, HSPA1L, TXNDC5, DNAJC10, RGSL1, ASNS, KRT9, TAF15, HNRNPU, CAND1, RPS27A, KRT10,
ELOB, PCBD1, SYNCRIP, RPS2, LSM12, COPS6, UBE2M, SHKBP1, DCAF1, SNRPC, HSP90AA1, HNRNPDL, COPS8, PABPC4, KCTD10, TUT4, HNRNPF, CBR3, RTRAF, KRT1, CUL1, EIF4G2, FLG2, NUDT1, HNRNPA3,
COPS9, SNRPG, TUBB4B, EEF1A1, DDX3X, SNRPD3, NPM1, KLHL22, DCUN1D2, API5, AGL, HNRNPD, TNFAIP1, POLR2I, POLR2A, WSB1, SOCS6, HSPA1B, TXN, EWSR1, QPCT, DNAJC9, KRT77, KLHL12, DHX57,
NUCLEOLIN, RPLP2, BFSP1, RPS6, ILF2, FEM1B, NUDCD3, TIAL1, RPLP0, TIA1, DAZAP2, RPL6, DDX1, RPL4, SNRPD2, KLHL42, LRRC41, LGALS3BP, SLC25A5, SDHA, POLL, RPS3A, ASB3, COPS3, SMAD2,
HSPA9, RBX1, RBM3, KLHL8, VHL, GLRX3, COPS2, SSBP1, GDI1, CUL4A, FASN, MCC, CYB5D1, CLTC, ARHGEF1, FUS, RPS10, SNRNP70, TUBB, TFG, CUL3, TUBA1C, PLOD1, STRBP, YWHAE,
RPL23A, TUBA4A, HNRNPH1, BAG4, KRT2, SOCS5, GPS1, SMIM17, ASB6, KLHDC10, GRB2, COPS7A, SNRPD1, UBE2F, HSPA5, CUL2, ILF3, KLHL15, RPL18, ZNF326, UNC80, NEDD4, KRT75, CEP76, ELOC,
TRRAP, PRDX1, LAPTM5, MRPS23, PHIP, KLHL18, KRT24, FBF1, HSPA8, UBB
